Organism: Danio rerio
Source: Alliance of Genome Resources disease annotations
Evidence codes: IEA electronic annotation

Associated genes (8):
- tfr1a (transferrin receptor 1a): marker via orthology, IEA based on Tfrc (Rno)
- cftr (CF transmembrane conductance regulator): implicated via orthology, IEA based on Cftr (Rno)
- stat3 (signal transducer and activator of transcription 3 (acute-phase response factor)): implicated via orthology, IEA based on Stat3 (Rno)
- vegfaa (vascular endothelial growth factor Aa): marker via orthology, IEA based on Vegfa (Rno)
- tfr1b (transferrin receptor 1b): marker via orthology, IEA based on Tfrc (Rno)
- aco1 (aconitase 1, soluble): implicated via orthology, IEA based on Aco1 (Rno)
- vegfab (vascular endothelial growth factor Ab): marker via orthology, IEA based on Vegfa (Rno)
- slc11a2 (solute carrier family 11 member 2): marker via orthology, IEA based on Slc11a2 (Rno)

Disease: duodenal ulcer
A PEPTIC ULCER located in the DUODENUM.
Identifier: DOID:1724
Synonyms: Curling's ulcer; Curling's ulcers; Curling ulcer; duodenal ulcers; stress ulcer
Parent terms: is a peptic ulcer disease
